Organism: Homo sapiens
Source: Human Phenotype Ontology gene annotations

Genes with this phenotype in their diseases (1):
- CCBE1 (collagen and calcium binding EGF domains 1): Hennekam lymphangiectasia-lymphedema syndrome 1 (OMIM:235510)

Phenotype: Thyroid lymphangiectasia
The presence of lymphangiectasis of the thyroid gland.
Identifier: HP:0008229
Synonyms: Thyroid lymphangiectasis
Parent terms: is a Abnormal thyroid morphology; is a Lymphangiectasis
